Organism: Candida albicans SC5314
Source: Gene Ontology annotations
Aspect: biological process
Evidence codes: IBA biological aspect of ancestor

Genes annotated directly (2):
- PRO1 (glutamate 5-kinase): involved in, IBA
- PRO3 (pyrroline-5-carboxylate reductase): involved in, IBA

GO term: L-proline biosynthetic process
The chemical reactions and pathways resulting in the formation of L-proline, an L-enantiomer of a chiral, cyclic, nonessential alpha-amino acid found in peptide linkage in proteins.
Identifier: GO:0055129
Parent terms: is a L-proline metabolic process; is a glutamate family amino acid biosynthetic process
